Compound: GSK3b Inhibitor XII, TWS119
Species: Homo sapiens
Database: DSigDB
Evidence: kinase inhibitor profiling, RBC panel

Targets (18):
- ABL1 (ABL proto-oncogene 1, non-receptor tyrosine kinase): 5.5% of control activity at 0.5uM
- ABL2 (ABL proto-oncogene 2, non-receptor tyrosine kinase): 1.4% of control activity at 0.5uM
- CSF1R (colony stimulating factor 1 receptor): 13.58% of control activity at 0.5uM
- EGFR (epidermal growth factor receptor): 7.89% of control activity at 0.5uM
- FGR (FGR proto-oncogene, Src family tyrosine kinase): 5.28% of control activity at 0.5uM
- FLT1 (fms related receptor tyrosine kinase 1): 8.56% of control activity at 0.5uM
- FRK (fyn related Src family tyrosine kinase): 6.95% of control activity at 0.5uM
- FYN (FYN proto-oncogene, Src family tyrosine kinase): 7.92% of control activity at 0.5uM
- HCK (HCK proto-oncogene, Src family tyrosine kinase): 6.65% of control activity at 0.5uM
- KDR (kinase insert domain receptor): 6.7% of control activity at 0.5uM
- LYN (LYN proto-oncogene, Src family tyrosine kinase): 11.06% of control activity at 0.5uM
- MAP3K20 (mitogen-activated protein kinase kinase kinase 20): 13.89% of control activity at 0.5uM
- MAP4K4 (mitogen-activated protein kinase kinase kinase kinase 4): 12.46% of control activity at 0.5uM
- PTK6 (protein tyrosine kinase 6): 11.11% of control activity at 0.5uM
- RET (ret proto-oncogene): -0.23% of control activity at 0.5uM
- SRC (SRC proto-oncogene, non-receptor tyrosine kinase): 2.07% of control activity at 0.5uM
- STK11 (serine/threonine kinase 11): 12.37% of control activity at 0.5uM
- YES1 (YES proto-oncogene 1, Src family tyrosine kinase): 6.05% of control activity at 0.5uM
